Macrocybe gigantea: curated Gene Ontology annotations
Source: UniProt-GOA
Evidence codes: IDA direct assay

negative regulation of blood pressure (biological process, GO:0045776)
- P84761 (Angiotensin-1-converting enzyme inhibitory peptide): involved in, IDA PMID:15165718

metalloendopeptidase inhibitor activity (molecular function, GO:0008191)
- P84761: enables, IDA PMID:15165718
